Organism: Homo sapiens
Source: GeneSigDB
Tissue: Breast
Study organism: Human
Platform: affy_U133A
Source paper: PMID 19014521, TableS6a1

Genes (41):
PPIH, SYNCRIP, PNN, SRPK1, SNRPA, HNRNPA1, LSM1, HNRNPCL1, SNRPEP2, MYB, DDX39A, EXO1, FEN1, LSM4, SNRNP25, SRSF2, THOC1, HNRNPA2B1, THOC2, SNRPC, SNRPB2, TRA2B, HNRNPR, SNRPA1, SNRNP70,
SNRPB, MAGOHB, SF3B3, SNRPD1, RBM8A, CIRSR, MTREX, SFPQ, NONO, TRA2A, ZCCHC8, RNASEH2A, SRSF3, PRP4K, LSM3, SNRNP200

Signature: Breast_Reyal08_41genes
Additional file 6 An Excel file containing a figure showing the log-rank test P value on the Chin?Loi training set for each pairwise combination of the module classifiers; RNA-splicing
